Organism: Bos taurus
Source: Gene Ontology annotations
Aspect: biological process
Evidence codes: IBA biological aspect of ancestor; ISS sequence or structural similarity

Genes annotated directly (3):
- HNMT (histamine N-methyltransferase): involved in, ISS
- COMT (catechol-O-methyltransferase): involved in, ISS
- ASMT (acetylserotonin O-methyltransferase): involved in, IBA

Further genes annotated to more specific terms (58):
- THUMPD2 (THUMP domain containing 2)
- WDR6 (WD repeat domain 6)
- TRMT10A (tRNA methyltransferase 10A)
- NOP2 (NOP2 nucleolar protein)
- WDR4 (WD repeat domain 4)
- RNMT (RNA guanine-7 methyltransferase)
- RAMAC (RNA guanine-7 methyltransferase activating subunit)
- SARS1 (seryl-tRNA synthetase 1)
- ZCCHC4 (zinc finger CCHC-type containing 4)
- HSD17B10 (hydroxysteroid 17-beta dehydrogenase 10)
- TRMT10B (tRNA methyltransferase 10B)
- NTMT1 (N-terminal Xaa-Pro-Lys N-methyltransferase 1)
- SPOUT1 (SPOUT domain containing methyltransferase 1)
- METTL14 (methyltransferase 14, N6-adenosine-methyltransferase non-catalytic subunit)
- ALKBH8 (alkB homolog 8, tRNA methyltransferase)
- TRMT5 (tRNA methyltransferase 5)
- GTPBP3 (GTP binding protein 3, mitochondrial)
- TRMT10C (tRNA methyltransferase 10C, mitochondrial RNase P subunit)
- TRMT61B (tRNA methyltransferase 61B)
- METTL15 (methyltransferase like 15)
- TYW2 (tRNA wybutosine-synthesizing protein 2)
- THUMPD3 (THUMP domain containing 3)
- SETD6 (SET domain containing 6, protein lysine methyltransferase)
- NSUN5 (NOP2/Sun RNA methyltransferase 5)
- TRMT13 (tRNA methyltransferase 13 homolog)
- SMYD2 (SET and MYND domain containing 2)
- LARP7 (La ribonucleoprotein 7, transcriptional regulator)
- NSUN2 (NOP2/Sun RNA methyltransferase 2)
- FBL (fibrillarin)
- FDXACB1 (ferredoxin-fold anticodon binding domain containing 1)
- METTL5 (methyltransferase 5, N6-adenosine)
- TRMT61A (tRNA methyltransferase 61A)
- TFB2M (transcription factor B2, mitochondrial)
- EEF2KMT (eukaryotic elongation factor 2 lysine methyltransferase)
- TARBP1 (tRNA guanosine 2 -O-methyltransferase TARBP1)
- BCDIN3D (BCDIN3 domain containing RNA methyltransferase)
- NSUN3 (NOP2/Sun RNA methyltransferase 3)
- TRMT44 (tRNA methyltransferase 44 homolog)
- METTL18 (methyltransferase 18, RPL3 N3(tau)-histidine)
- METTL2A (methyltransferase 2A, tRNA N3-cytidine)
- TYW3 (tRNA-yW synthesizing protein 3 homolog)
- KMT5A (lysine methyltransferase 5A)
- TFB1M (transcription factor B1, mitochondrial)
- METTL1 (methyltransferase 1, tRNA methylguanosine)
- TRMT112 (tRNA methyltransferase activator subunit 11-2)
- TGS1 (trimethylguanosine synthase 1)
- EMG1 (EMG1 N1-specific pseudouridine methyltransferase)
- FTSJ3 (FtsJ RNA 2'-O-methyltransferase 3)
- DIMT1 (DIM1 rRNA methyltransferase and ribosome maturation factor)
- METTL6 (methyltransferase 6, tRNA N3-cytidine)
- TRMT6 (tRNA methyltransferase 6 non-catalytic subunit)
- MRM1 (mitochondrial rRNA methyltransferase 1)
- NDUFAF7 (NADH:ubiquinone oxidoreductase complex assembly factor 7)
- TRMT9B (tRNA methyltransferase 9B (putative))
- TRDMT1 (tRNA aspartic acid methyltransferase 1)
- DALRD3 (DALR anticodon binding domain containing 3)
- FTSJ1 (FtsJ RNA 2'-O-methyltransferase 1)
- BUD23 (BUD23 rRNA methyltransferase and ribosome maturation factor)

GO term: methylation
The process in which a methyl group is covalently attached to a molecule.
Identifier: GO:0032259
Parent terms: is a metabolic process
Child terms with annotated genes: macromolecule methylation (58)
